Organism: Gallus gallus
Source: Gene Ontology annotations
Aspect: biological process
Evidence codes: IBA biological aspect of ancestor; IEA electronic annotation

Genes annotated directly (8):
- GPR143 (G protein-coupled receptor 143): involved in, IBA; IEA
- PMEL (premelanosome protein): involved in, IBA; IEA
- AP1M1 (adaptor related protein complex 1 mu 1 subunit): involved in, IEA
- PIKFYVE (phosphoinositide kinase, FYVE-type zinc finger containing): involved in, IBA; IEA
- BLOC1S4 (biogenesis of lysosomal organelles complex 1 subunit 4): involved in, IBA
- KIF13A (kinesin family member 13A): involved in, IEA
- TYRP1 (tyrosinase related protein 1): involved in, IBA
- BACE2 (beta-secretase 2): involved in, IEA

Further genes annotated to more specific terms (5):
ABCB6 HPS1 HPS4 RAB32 RAB38

GO term: melanosome organization
A process that is carried out at the cellular level which results in the assembly, arrangement of constituent parts, or disassembly of a melanosome. A melanosome is a tissue-specific, membrane-bounded cytoplasmic organelle within which melanin pigments are synthesized and stored.
Identifier: GO:0032438
Synonyms: melanosome organisation
Parent terms: is a pigment granule organization
Child terms with annotated genes: melanosome assembly (5)
